Organism: Homo sapiens
Source: Gene Ontology annotations
Aspect: cellular component
Evidence codes: IDA direct assay; IEA electronic annotation

Genes annotated directly (6):
- APOE (apolipoprotein E): located in, IDA PMID:26387950
- BLOC1S6 (biogenesis of lysosomal organelles complex 1 subunit 6): is active in, IEA
- CD63 (CD63 molecule): located in, IDA PMID:21962903; IDA PMID:26280656; IDA PMID:26387950
- LAPTM4B (lysosomal protein transmembrane 4 beta): located in, IDA PMID:26280656
- LRRK2 (leucine rich repeat kinase 2): located in, IDA PMID:19640926
- PMEL (premelanosome protein): located in, IDA PMID:26387950

Further genes annotated to more specific terms (1):
EGFR

GO term: multivesicular body, internal vesicle
A membrane-bounded vesicle wholly contained within a multivesicular body.
Identifier: GO:0097487
Parent terms: is a endosomal intralumenal vesicle; part of multivesicular body
Child terms with annotated genes: multivesicular body, internal vesicle lumen (1)
